# Cell line expression cluster 39: Non-specific - Transcription

Organism: Homo sapiens
Source: Human Protein Atlas

Genes (233):
ABCB8, ABCF2, ABCF2-H2BK1, ABHD11, ACTL8, ACTR3B, ADCK2, AGAP3, AGK, AKAP9, ALKBH4, ANKIB1, ANKRD7, AP1S1, AP4M1, ARF5, ARMC10, ARPC1A, ARPC1B, ATP5MF, ATP5MF-PTCD1, ATP6V1F, ATXN7L1, BAIAP2L1, BAZ1B,
BCAP29, BCL7B, BET1, BRAF, BRI3, BUD23, BUD31, CASD1, CASP2, CASTOR2, CAV1, CBLL1, CDK5, CEP41, CHCHD3, CHPF2, CNOT4, CNPY4, COG5, COPG2, COPS6, CPSF4, CRCP, CUL1, CUX1,
CYREN, DBF4, DLD, DMTF1, DNAJB6, DNAJC2, DNAJC30, DUS4L, DUS4L-BCAP29, DYNC2I1, EIF4H, ENSG00000249319, ENSG00000284292, ENSG00000288635, ENSG00000289027, ENSG00000289346, ESYT2, EXOC4, EZH2, FAM133B, FAM185A, FASTK, FIS1, FMC1, FMC1-LUC7L2,
GALNT11, GATAD1, GCC1, GIGYF1, GNB2, GSTK1, GTF2I, GTF2IRD2B, GTPBP10, HBP1, HIP1, IFT22, IFT56, IMMP2L, IMPDH1, ING3, KCTD7, KLHDC10, KMT2C, KMT2E, KRIT1, LAMTOR4, LIMK1, LMBR1, LMTK2,
LRCH4, LRWD1, LSM8, LUC7L2, MBLAC1, MCM7, MDH2, MEPCE, METTL2B, MKLN1, MKRN1, MOSPD3, MRPS33, MTERF1, MTPN, NCAPG2, NDUFA5, NDUFB2, NOM1, NSUN5, NUB1, NUP205, ORAI2, ORC5, PAXIP1,
PDAP1, PEX1, PHTF2, PILRB, PMPCB, PNPLA8, POLR2J, POLR2J2, POLR2J3, POM121, POM121C, POMZP3, PON2, POP7, POR, POT1, PPP1R35, PRKRIP1, PSMC2, PTCD1, PUS7, RBM28, RBM33, RBM48, RCC1L,
REPIN1, RFC2, RHBDD2, RHEB, RINT1, RSBN1L, SAMTOR, SBDS, SDHAF3, SEM1, SLC12A9, SLC25A13, SLC25A40, SLC35B4, SLC37A3, SLC4A2, SMIM30, SMURF1, SND1, SPDYE12, SPDYE2, SPDYE2B, SPDYE5, SPDYE6, SRI,
SRPK2, SRRT, SSBP1, ST7, STMP1, STYXL1, TAF6, TBL2, TECPR1, TES, THAP5, TMEM120A, TMEM209, TMEM248, TMEM60, TMUB1, TNPO3, TRAPPC14, TRIM4, TRIM56, TRIP6, TRRAP, TSC22D4, TYW1, UBE2H,
UBE3C, UBN2, UFSP1, VKORC1L1, VPS50, WASL, WDR91, XRCC2, YWHAG, ZBED8L, ZC3HC1, ZKSCAN5, ZNF138, ZNF212, ZNF277, ZNF282, ZNF3, ZNF394, ZNF398, ZNF425, ZNF655, ZNF746, ZNF775, ZNF777, ZNF783,
ZNF786, ZNF789, ZNF800, ZNF862, ZNHIT1, ZSCAN21, ZSCAN25, ZYX
